GO term: glutamate metabolic process
Species: Mus musculus
Database: Gene Ontology annotations
Description: The chemical reactions and pathways involving glutamate, the anion of 2-aminopentanedioic acid.
Identifier: GO:0006536
Synonyms: glutamate metabolism; glutamic acid metabolic process; glutamic acid metabolism
Parent terms: is a amino acid metabolic process; is a dicarboxylic acid metabolic process
Child terms with annotated genes: L-glutamate catabolic process (12); GABA shunt (5); ammonia assimilation cycle (2); L-glutamate biosynthetic process (3)
Aspect: biological process
Evidence codes: IBA biological aspect of ancestor; IDA direct assay; IEA electronic annotation; IMP mutant phenotype; ISO sequence orthology; ISS sequence or structural similarity

Genes annotated directly (14):
- Aadat (aminoadipate aminotransferase): involved in, ISO
- Aldh18a1 (aldehyde dehydrogenase 18 family, member A1): involved in, ISS; IEA; ISO
- Aldh5a1 (aldhehyde dehydrogenase family 5, subfamily A1): acts upstream of or within, IMP (occurs in glial cell) PMID:17854388; IMP (occurs in neuron) PMID:17854388
- Bloc1s6 (biogenesis of lysosomal organelles complex-1, subunit 6, pallidin): acts upstream of or within, IMP PMID:28701731 | involved in, IMP PMID:28701731
- Dglucy (D-glutamate cyclase): involved in, IDA PMID:28266638; IBA
- Fpgs (folylpolyglutamyl synthetase): involved in, ISO
- Gclc (glutamate-cysteine ligase, catalytic subunit): involved in, IEA; ISO
- Gclm (glutamate-cysteine ligase, modifier subunit): involved in, ISS; IEA; ISO
- Ggt1 (gamma-glutamyltransferase 1): involved in, ISS
- Glul (glutamate-ammonia ligase): involved in, ISO
- Got1 (glutamic-oxaloacetic transaminase 1, soluble): involved in, ISS; IEA
- Got2 (glutamatic-oxaloacetic transaminase 2, mitochondrial): involved in, ISS; IEA
- Nags (N-acetylglutamate synthase): acts upstream of or within, IDA PMID:12049647 | involved in, IBA
- Tat (tyrosine aminotransferase): involved in, IDA PMID:21153519; IEA; ISO

Further genes annotated to more specific terms (14):
Abat, Aldh1a1, Asl, Folh1, Gad1, Gad2, Gls, Glud1, Oat, Pycr1, Pycr2, Pycr3, Rimkla, Rimklb
